Organism: Homo sapiens
Source: Enrichr library Rummagene transcription factors
Set type: gene sets mined from supplementary tables of open-access papers
Resource: https://rummagene.com/

Genes (34):
- ABAT (4-aminobutyrate aminotransferase)
- ALKBH6 (alkB homolog 6, nucleotide demethylase)
- AP4E1 (adaptor related protein complex 4 subunit epsilon 1)
- ATP6V0B (ATPase H+ transporting V0 subunit b)
- CCDC43 (coiled-coil domain containing 43)
- CCDC50 (coiled-coil domain containing 50)
- CILK1 (ciliogenesis associated kinase 1)
- CRB3 (crumbs cell polarity complex component 3)
- ELF1 (E74 like ETS transcription factor 1)
- FCRLA (Fc receptor like A)
- FRRS1L (ferric chelate reductase 1 like)
- HNRNPA3 (heterogeneous nuclear ribonucleoprotein A3)
- HSPE1 (heat shock protein family E (Hsp10) member 1)
- KLF15 (KLF transcription factor 15)
- KRABD5 (KRAB domain containing 5)
- LRRC23 (leucine rich repeat containing 23)
- MYO9A (myosin IXA)
- OGFRL1 (opioid growth factor receptor like 1)
- PCP4L1 (Purkinje cell protein 4 like 1)
- PHF20 (PHD finger protein 20)
- PPIC (peptidylprolyl isomerase C)
- PRADC1 (protease associated domain containing 1)
- RNF146 (ring finger protein 146)
- RTN3 (reticulon 3)
- RUFY1 (RUN and FYVE domain containing 1)
- SCAF8 (SR-related CTD associated factor 8)
- SDC3 (syndecan 3)
- SEC22A (SEC22 homolog A, vesicle trafficking protein)
- SLC38A4 (solute carrier family 38 member 4)
- SUMO2 (small ubiquitin like modifier 2)
- TCF12 (transcription factor 12)
- TTC9 (tetratricopeptide repeat domain 9)
- XPR1 (xenotropic and polytropic retrovirus receptor 1)
- YTHDF2 (YTH N6-methyladenosine RNA binding protein F2)

Set: PMC3702285-cddis2013211x6.pdf-296-ATF2 ATF2
Study: PMC3702285
